PMC10067040-CAM4-12-6488-s001.docx-0-FLT1 FLT1
Homo sapiens, Enrichr library Rummagene kinases

Study: PMC10067040
Set type: gene sets mined from supplementary tables of open-access papers
Resource: https://rummagene.com/

Genes (74):
CILK1 FLT3 FLT4 FOXA1 FOXL2 FOXP1 FUBP1 GALNT12 GATA3 GNA11 GNAQ GNAS GRIN2A GRM3 H2AC4 H2AC8 H2BC11 H2BC13 H2BC5 H3C13 H3C14 H3C15 H3C2 HDAC1 HGF
HLF HMCN1 HNF1A HNF1B HNRNPDL HOXA11 HOXA13 HOXA3 HOXA9 HOXB13 HOXC13 HOXD11 HOXD13 HRAS HSD3B1 HSD3B2 HSP90AA1 HSP90AA4P HSP90AB1 HSP90AB3P HSPA8 HSPD1 HSPH1 ICOSLG ID3
IDH1 IDH2 IFITM2 IFITM3 IFNG IFNGR1 IGF1 IGF1R IKBKE IKZF1 IL7R INPP4B IRF2 IRS2 JAK1 JAK2 JAK3 JUN KDM5A KDM5C KDM6A KDR KEAP1 KIT
